Organism: Homo sapiens
Source: ChEA3 tissue library, pancreas
Content: genes co-expressed with the factor in samples of this tissue

Co-expressed genes (300):
MEX3D, CTXN1, IGFBP2, GATA4, HES1, FIGNL2, HOXA1, MLLT1, IER5L, GRIN3B, FZD2, WFDC2, FAM171A2, LLGL1, HES4, CBARP, TCF3, ZNF703, CAMSAP3, PLEKHG6, BCAM, EPHB4, ZNF219, ISX, PLPPR3,
NECTIN2, ZNF837, ARHGAP42P2, HNRNPA0, HOXA4, ECE1, AC104131.1, ZFP36L2, BSG, CRISPLD1, ZNRF1, SBK1, TTYH3, FOXA1, ZNF764, RIPK4, SOX21, EBF4, PRKCSH, MARCKSL1, ARID3A, C1QL2, MMP15, MAZ, ZNF579,
PGAP6, PPP1R26, ZNF444, IRF2BPL, FBRSL1, SERPINF1, CTB-50L17.10, RNF44, ULK1, SSBP4, MED25, CTU1, PRR15, RBM46, RCOR2, NAT14, FOXJ1, ZNF768, KHSRP, CPZ, CHERP, IER2, PRMT2IP, WIZ, CLIC6,
SAMD1, IGDCC3, EFNA2, NHSL3, IFT140, PRR5-ARHGAP8, SOX9, TMEFF1, HYAL2, MED16, ADAMTS7, RTN4R, APOE, P3H4, HOXA3, MDK, SDF4, ARHGAP39, ISYNA1, UPF1, LRRC4B, CLDN4, ZNF775, TMEM132A, TMUB1,
EMID1, TRNP1, ZBTB45, FZD7, DDA1, ADGRB2, MIDN, CDC34, SERPINF2, ELFN1, PTMS, IGF2, PTBP1, CCDC120, LMTK3, DDAH2, PTOV1, LYPLA2, SOX2, ZMYM3, FBXW9, CFAP77, ZBTB42, B4GALT2, HIC2,
CGN, HSPBP1, CTD-2021A8.2, MAN2B1, RNF208, ERF, IHH, MOGS, NHLRC4, GFRA1, SCAF1, HABP2, C2CD4C, HACL2, SPINT1, CTD-2313D3.1, PATZ1, DAPK3, PGM5P4, ARID3B, TMEM94, SHISA5, GOLGA2P10, SOX12, CD177,
TMEM250, BAX, NELFA, EVA1B, RIMS4, TUBB2B, STARD10, SSC4D, TRAF4, F8A2, TMEM178A, CADM4, QPRT, PPP4C, SCAMP4, PLD3, RPRM, KRT19P1, HOXA5, CYP26B1, REPIN1, CSNK1G2, NFE2L3, RBM42, CTBP2,
VPS37D, GPRC5C, WFIKKN1, CDH3, CRTC1, PRAG1, MBD3, OR2I1, MAP7D1, LINC00265-2P, MOXD1, BICRA, LSR, DOT1L, GIPC1, B3GALT6, ARHGEF18, DYRK1B, BTBD2, STRN4, RAB43, RP5-961K14.1, WDR24, CD276, ZNF787,
OTUD5, GATA6, CARD10, SLC35A2, QSOX1, ATXN7L3, KIAA2013, SH3GL1, ZNF574, NRARP, FRZB, STK11, KCTD17, KRT8, PDE11A, SPINT2, FBXL19, MIER2, SP8, RPRML, TLCD4, RP11-815J4.7, SPHK2, FSCN1P1, CPXM1,
CCNJL, PEX14, PROC, OVOL1, FOXA2, ORAI1, ENDOG, BBC3, PHETA1, SF3A2, ARSLP1, ART5, PRR7, GPS1, ZNF282, RBPMS, TYRO3, KRT8P36, UBD, TRAV18, MKRN4P, SYNPR, HLA-H, RNF126, HSPG2,
HEPH, CLDN3, BCL7A, BIN1, PCBP4, TARBP2, ZNF865, SLC26A3, MID1IP1, EGLN2, ABHD8, GUCA1A, NRXN3, RFX1, H1-10, CHMP6, TRIM28, LBX2, AGRN, SIX5, HOXB1, PBX2, DVL3, FOXP4, SOX11,
ACTG1, ZNF358, CBLIF, MPST, RFNG, HES6, METRNL, RTKN, LMX1B, TNFRSF10B, CTD-2410N18.5, NYNRIN, PWWP2B, SPNS1, PPP6R2P1, ABHD11, PCDHB2, GAL3ST3, DBNDD1, RAB11B, GALM, RP5-1187M17.10, ZNRF2P1, BRD3, WDR18

Transcription factor: NR2F6 (nuclear receptor subfamily 2 group F member 6)
